GO term: protein insertion into ER membrane
Species: Dictyostelium discoideum
Database: Gene Ontology annotations
Description: The process that results in incorporation of a protein into an endoplasmic reticulum (ER) membrane. It depends on specific topogenic sequences of amino acids that ensure that a protein acquires the proper orientation during its insertion into the ER membrane.
Identifier: GO:0045048
Synonyms: integral ER membrane protein localization; integral ER membrane protein positioning; localization of protein in ER membrane; positioning of protein in ER membrane; protein insertion into endoplasmic reticulum membrane; protein-endoplasmic reticulum insertion
Parent terms: is a protein insertion into membrane; part of endoplasmic reticulum organization; part of protein localization to organelle
Child terms with annotated genes: protein insertion into ER membrane by stop-transfer membrane-anchor sequence (6); tail-anchored membrane protein insertion into ER membrane (7); multi-pass transmembrane protein insertion into ER membrane (1)
Aspect: biological process
Evidence codes: IBA biological aspect of ancestor; IEA electronic annotation

Genes annotated directly (3):
- arsA (arsenite transport subunit A): involved in, IEA
- DDB_G0275849 (UPF0139 membrane protein): involved in, IEA; IBA
- DDB_G0281815 (DUF410 family protein): involved in, IEA; IBA

Further genes annotated to more specific terms (7):
DDB_G0280235, DDB_G0276243, DDB_G0268048, DDB_G0277149, tmem93, tmem111, mmgt
